# Graves' disease

Organism: Homo sapiens
Source: Enrichr library Rare Diseases AutoRIF ARCHS4 Predictions
Set type: genes associated with a disease
Resource: https://amp.pharm.mssm.edu/geneshot/

Genes (200):
ACOD1, ACP5, ADA2, ADGRE2, ADORA2A, ADPRH, AMPD3, APOL3, ARID5A, BATF, BCL2A1, BCL3, C1QA, C1QC, C3AR1, CAPG, CCL3, CCL3L3, CCR1, CCR5, CCRL2, CD163, CD274, CD4, CD40,
CD48, CD53, CD68, CD80, CD83, CD84, CD86, CEBPB, CH507-9B2.1, CMPK2, COXFA4L3, CREG1, CSF1R, CTSB, CTSH, CTSZ, CXCL16, CXCL3, CYBA, CYTH1, CYTH4, DHX58, DRAM1, DUSP2, DUSP5,
EHD1, EMILIN2, EPSTI1, FCER1G, FCGRT, FERMT3, FFAR3, FLVCR2, FOLR2, FTL, GBP1, GBP2, GBP4, GM2A, GPR132, GPR84, GRAMD1A, GRN, HCK, HCLS1, HELZ2, HLA-A, HLA-DMB, HLA-DPB1, HLA-DRB1,
ICAM1, IER3, IFI30, IFI35, IFIH1, IFIT3, IFNGR2, IL10, IL10RA, IL15RA, IL1RN, IL27, IRAK2, IRF1, IRF5, IRF7, ISG20, ITGAX, KMO, LACTB, LAP3, LAPTM5, LCP2, LGALS9, LGMN,
LILRB1, LILRB2, LILRB4, LILRB5, LITAF, LYN, MAN2B1, MGAT1, MMP19, MMP9, MOB3C, MSC, MX1, MX2, MYO1G, MYO9B, NCF2, NCKAP1L, NEURL3, NFKB1, NFKB2, NFKBIE, NINJ1, NIPAL4, NOD2,
NPL, OAS1, OAS2, OASL, OGFR, OSCAR, PARP10, PARP12, PARP14, PFKFB3, PIK3AP1, PIK3R5, PILRA, PIM3, PLAUR, PLEK, PLEKHO1, PLEKHO2, PML, PRKCD, PSAP, PTPN1, PTPN6, RAB7B, RASSF5,
RELB, RHBDF2, RHOG, RNF19B, RSAD2, RUNX3, SAMSN1, SBNO2, SIGLEC1, SIGLEC9, SLAMF1, SLAMF7, SLC15A3, SLC2A6, SLC43A2, SOCS1, SOCS3, SOD2, SPHK1, SPI1, SQOR, SRC, STAB1, STAT5A, STX11,
SUSD6, TAP1, TCIRG1, TFEC, THEMIS2, TICAM1, TLR2, TNF, TNFAIP2, TNFAIP8, TNFRSF14, TNFRSF1B, TNFSF9, TNIP1, TNIP3, TOM1, TRAF1, TRIM25, TSPAN33, TYMP, TYROBP, UNC93B1, VAV1, ZC3H12A, ZNFX1
